Disease: Zika fever
Species: Mus musculus
Database: Alliance of Genome Resources disease annotations
Description: A viral infectious disease that has material basis in Zika virus (Orthoflavivirus zikaense), which is transmitted by Aedes aegypti mosquitoes and targets neural progenitor cells and neuronal cells in all stages of maturity and has symptom fever, has symptom rash, has symptom headaches and has symptom joint pain.
Identifier: DOID:0060478
Synonyms: Zika virus disease; Zika virus infection
Parent terms: is a Flavivirus Infections; is a Arbovirus Infections
Evidence codes: IEA electronic annotation

Associated genes (1):
- Stat2 (signal transducer and activator of transcription 2): implicated via orthology, IEA based on STAT2 (Hsa)
